# clathrin-cargo adaptor activity

Organism: Mus musculus
Source: Gene Ontology annotations
Aspect: molecular function
Evidence codes: IBA biological aspect of ancestor; IC inferred by curator; IDA direct assay; IEA electronic annotation; ISO sequence orthology

Bringing together a cargo protein with clathrin, responsible for the formation of endocytic vesicles.

Genes annotated directly (11):
- Ap1m2 (adaptor protein complex AP-1, mu 2 subunit): enables, IBA; ISO
- Ap2a1 (adaptor-related protein complex 2, alpha 1 subunit): contributes to, IEA; ISO | enables, IEA; IBA
- Ap2a2 (adaptor-related protein complex 2, alpha 2 subunit): contributes to, IEA; ISO | enables, IEA; IBA
- Ap2b1 (adaptor-related protein complex 2, beta 1 subunit): contributes to, IEA; ISO
- Ap2m1 (adaptor-related protein complex 2, mu 1 subunit): contributes to, ISO | enables, IBA
- Arrb1 (arrestin, beta 1): enables, ISO
- Dab2 (disabled 2, mitogen-responsive phosphoprotein): enables, IDA PMID:16984970; IBA; ISO
- Epn1 (epsin 1): enables, ISO
- Hip1r (huntingtin interacting protein 1 related): enables, IDA PMID:11564758; IC PMID:18790740
- Ldlrap1 (low density lipoprotein receptor adaptor protein 1): enables, IEA; ISO
- Snap91 (synaptosomal-associated protein 91): enables, ISO

Genes annotated directly: enables, IBA (8):
Ap1g1, Ap1g2, Ap1m1, Ap3m1, Ap3m2, Ap4m1, Ston1, Ston2

Genes annotated directly: enables, IEA (4):
Ap1s3, Ap1s2, Ap1s1, Ap2s1

Identifier: GO:0035615
Synonyms: clathrin adaptor activity; clathrin-associated adaptor activity
Parent terms: is a cargo adaptor activity
